SARS Perturbation; Up Genes from GEN3VA Mouse Lung; Accession: GSE19137 Platform: GPL1261 Entry 3
Mus musculus, Enrichr library COVID-19 Related Gene Sets 2021

Study: GSE19137
Set type: gene sets from coronavirus studies: infection signatures, host interactors and screen hits
Resource: https://maayanlab.cloud/covid19/

Genes (350):
Ltbp3, Krt18, Ier3, Gata2, Egfl7, Atp6ap2, Rpl18a, Errfi1, Nme1, Mfge8, Cebpd, Rps28, Ndfip1, Thbd, Aqp5, Cdipt, Cox17, Krtcap2, HLA-DQB1, Jund, Rapgef3, Krt7, Hspb1, Rpl13, Tmem176b,
F2r, Ran, U2af2, Pex6, Prpf19, Arl3, C1qbp, Hpcal1, Mrpl28, Ndufb6, Nfkbia, Hsp90aa1, Adrm1, S100a16, Mrfap1, B2m, Gstp1, Cyp4b1, Eif4e3, Pdpn, Ubl3, Psmc2, Alox5ap, Qdpr, Ca4,
Pim3, Nme2, Ctss, Blmh, Rps12, Irf7, Myh6, Uqcrb, Ccnl1, Rtkn2, Cox6b1, Anxa2, Map1lc3a, Manf, Cox6a1, Ubc, Cox4i1, Tmem160, Rps21, Itpripl2, Fam53b, Slc39a1, Tex261, Smim22, Clu,
Plekhg2, Ctnna1, Syngr2, Xaf1, Gsn, Rpn1, Jdp2, Hspa5, Rpl37a, Atp6v0c, Icam2, Pkp4, Emc10, Rps2, Entrep1, Ppp2r1a, Zcrb1, Tyrobp, Eif3g, Cldn5, Akr1a1, Mat2a, Chmp4b, Romo1, Emc3,
Dgkz, Ndufb11, Myh14, Myh9, Plvap, Rp9, Scnn1a, Cox7a2, Rap1a, Helz2, Ager, Kdelr1, Rgcc, Fap, Esam, Itm2c, Bri3, Tmbim1, Sptan1, Shisa5, Dnajb1, Aplnr, Hspa8, Cst3, Rps8, Dusp1,
Vim, Psap, Myl7, Eva1b, Rbbp4, Hint1, Cox5a, Rpl14, Ndufv3, Trmt112, Mpeg1, Furin, Tjp2, Tuba4a, Col4a2, Ndufa2, Preb, Oaz1, Ifit3, Jun, Nsmf, Actg1, Fam107a, Ndufb7, Itm2b,
Calr, Adamtsl2, Igfbp7, Tuba1b, Ndufa1, Nherf2, Cct3, Atp6v0b, Tma7, Fmo1, Gdpd3, Mdh2, Acaa1a, Arf6, Snx17, Plac8, Jtb, Fhad1, Laptm5, Il3ra, Lypla2, Pqbp1, Psmb4, Srp14, Tmem204,
Mxd4, Xdh, Anxa3, Aqp1, Rtp4, Coro1a, Tmbim6, Sod1, Grina, Marveld1, Dctn2, Ier2, Klf2, Ndufs7, Mknk2, HLA-A, Chordc1, Tkt, Taldo1, Krt80, Psma6, Chst1, Rpl28, Rpl35, Pttg1ip,
Rplp2, Tubb2a, Tmem259, Rab11a, Chchd2, Mpc2, Ifi44, Epas1, Pxdc1, Ndufc1, Akap5, Lims2, Pgd, Clec7a, Tgm2, Tspan13, Acta1, Ctu2, Pabpn1, Slpi, Dsp, Ddit4, Cfl1, Lyve1, Gltp,
Klhdc3, Myl12b, Hsp90ab1, Pltp, Tmem109, Hnrnpk, Fuca1, Cdkn1a, Ifit1bl2, Anxa5, Stmn1, Lamp1, Ptges3, Prmt2, Emp2, Rnps1, Prx, Klf4, Tcn2, Icam1, Snrpb, Myl12a, Phf11, Ifitm3, Fos,
Arhgdia, Dnaja1, Bcap31, CYP2B6, Txn1, Col4a1, Map1lc3b, Hmgn1, Atp6v1g1, Ifi35, Ramp2, Atf4, Ifi30, Ripply3, Cd74, Zbtb16, Pcbp1, Cryab, Gpi1, Pigq, Mettl9, Hcfc1r1, Hopx, Actb, Ndufa5,
Limd2, Cdk16, Junb, Ifitm2, Dhx30, Tpm3, Lgals3, Mcl1, Hsph1, Cndp2, HLA-DQA1, Egr1, Sh3bgrl3, Fdx1, Arf1, Bpifb1, Rpsa, Spint2, Cyba, Rnf187, Grn, Atp6v0e, Bms1, Brk1, Afap1l1,
Acsl5, Fkbp1a, Cntd1, Reep5, Gimap4, Ndufa13, Il2rg, Fxyd5, Rps27a, Zfp36, Il18, Npr3, Cnn2, Camta2, Ybx1, Dynll1, Tox2, Hexa, Snx3, Sap30l, Ybx3, Alb, Ehd1, Tsc22d3, Pebp1,
Gnai2, Arpc2, Tuba1a, Gng5, Cav1, Itgb2, Csf1r, Ppib, Lamtor1, Slc44a2, HLA-DRB5, Ttyh3, Npc2, Ly6e, Mapk3, Creld2, Ppp1ca, Tspo, C3, Stub1, Efnb1, Gprc5a, Cebpb, Txnip
